Set: PMC7523182-Table 2.XLSX-Glucose Metabolism pathways-AKT2 AKT2
Species: Homo sapiens
Database: Enrichr library Rummagene kinases
Study: PMC7523182
Set type: gene sets mined from supplementary tables of open-access papers
Resource: https://rummagene.com/

Genes (11):
C1QTNF12 NDUFB3 LRP1 FOXO3 PMAIP1 IGF2 FFAR4 NFE2L2 SRI GAPDHS MTOR
